GO term: succinyl-CoA binding
Species: Canis lupus familiaris
Database: Gene Ontology annotations
Description: Binding to succinyl-CoA, an omega-carboxyacyl-CoA having succinoyl as the S-acyl component.
Identifier: GO:0120226
Synonyms: succinyl-coenzyme A binding
Parent terms: is a acyl-CoA binding
Aspect: molecular function
Evidence codes: ISS sequence or structural similarity

Genes annotated directly (1):
- NME1 (non-metastatic cells 1, protein (NM23A) expressed in): enables, ISS
